protein K63-linked ubiquitination
Candida albicans SC5314, Gene Ontology annotations

A protein ubiquitination process in which a polymer of ubiquitin, formed by linkages between lysine residues at position 63 of the ubiquitin monomers, is added to a protein. K63-linked ubiquitination does not target the substrate protein for degradation, but is involved in several pathways, notably as a signal to promote error-free DNA postreplication repair.

Identifier: GO:0070534
Synonyms: protein K63-linked polyubiquitination
Parent terms: is a protein polyubiquitination
Aspect: biological process
Evidence codes: IBA biological aspect of ancestor

Genes annotated directly (2):
- MMS2: involved in, IBA
- UBC13: involved in, IBA
